microRNA: rno-miR-1
Species: Rattus norvegicus
Database: miRecords validated targets

Validated targets (7):
- Gja1 (gap junction protein, alpha 1): PMID 17401374
- Hcn2 (hyperpolarization activated cyclic nucleotide gated potassium and sodium channel 2): PMID 17516552
- Hcn4 (hyperpolarization activated cyclic nucleotide-gated potassium channel 4): PMID 17516552
- Hspa1a (heat shock protein family A (Hsp70) member 1A): PMID 17715156
- Hspd1 (heat shock protein family D (Hsp60) member 1): PMID 17715156
- Igf1 (insulin-like growth factor 1): PMID 18801338; PMID 19245789
- unknown: PMID 17401374
